Disease: gluthathione peroxidase deficiency
Species: Homo sapiens
Database: GenCC gene-disease validity submissions
Identifier: MONDO:0013601

Genes (1):
- GPX1 (glutathione peroxidase 1): limited (autosomal recessive, PanelApp Australia) PMID:476008 PMID:1131421
